Organism: Macaca mulatta
Source: Gene Ontology annotations
Aspect: biological process
Evidence codes: IEA electronic annotation

Genes annotated directly (2):
- MTG2 (mitochondrial ribosome associated GTPase 2): involved in, IEA
- FTO (FTO alpha-ketoglutarate dependent dioxygenase): involved in, IEA

Further genes annotated to more specific terms (2):
- PHOX2B (paired like homeobox 2B)
- TSHZ3 (teashirt zinc finger homeobox 3)

GO term: regulation of respiratory system process
Any process that modulates the frequency, rate or extent of a respiratory system process, an organ system process carried out by any of the organs or tissues of the respiratory system.
Identifier: GO:0044065
Parent terms: is a regulation of respiratory gaseous exchange; is a regulation of system process
Regulates: regulates respiratory system process
Child terms with annotated genes: regulation of respiratory gaseous exchange by nervous system process (2)
